# positive regulation of B cell apoptotic process

Organism: Mus musculus
Source: Gene Ontology annotations
Aspect: biological process
Evidence codes: IDA direct assay; IGI genetic interaction; IMP mutant phenotype; ISO sequence orthology

Any process that activates or increases the frequency, rate, or extent of B cell apoptotic process.

Genes annotated directly (5):
- Bax (BCL2-associated X protein): acts upstream of or within, IGI with Myc (positively regulates B cell apoptotic process) PMID:11604501
- Cd24a (CD24a antigen): acts upstream of or within, IDA (positively regulates B cell apoptotic process) PMID:8920854
- Fnip1 (folliculin interacting protein 1): acts upstream of or within, IGI with Myc PMID:22608497; IMP (positively regulates B cell apoptotic process) PMID:22608497
- Il10 (interleukin 10): acts upstream of or within, ISO PMID:9184696
- Myc (Myc proto-oncogene, bHLH transcription factor): acts upstream of or within, IGI with Bax (positively regulates B cell apoptotic process) PMID:11604501

Identifier: GO:0002904
Synonyms: up regulation of B cell apoptosis; up-regulation of B cell apoptosis; upregulation of B cell apoptosis
Parent terms: is a regulation of B cell apoptotic process; is a positive regulation of lymphocyte apoptotic process
Regulates: positively regulates B cell apoptotic process
